Organism: Homo sapiens
Source: Enrichr library Rummagene signatures
Set type: gene sets mined from supplementary tables of open-access papers
Resource: https://rummagene.com/

Labelled down (581):
A4GALT ABCC9 ABCE1 ABHD5 ABL1 ABTB3 ACKR4 ACLY ACSL4 ACSL5 ACTB ACTG1 ACTR3 ADAM19 ADGRG6 ADM ADRA2A ADRM1 ADTRP AEN AFF1 AGO2 AGPAT5 ALAS1 ALDH1A2
ALDH1A3 ALK AMD1 ANGPT2 ANGPTL4 ANKRD52 ANPEP ANTXR2 ANXA5 APC ARC AREG ARHGAP31 ARHGEF40 ARL4C ASAP2 ASB6 ATOH8 ATOSB ATP11A ATP13A3 ATP1B1 ATP2A3 ATP2B1 ATP6V0B
ATP6V0D2 B2M B3GNT2 BASP1 BCL2L1 BCL9L BICD2 BIRC2 BMP2 BPGM BRINP1 BST2 C1QTNF1 C2CD2 C2CD4A C2CD4B C3 CA12 CACNA1A CAMKK1 CAPN2 CAV1 CBL CBLB CBR1
CCN5 CCND1 CD44 CD70 CD83 CDCP1 CDH17 CDKN1A CEACAM1 CEACAM5 CEACAM6 CEACAM7 CEMIP2 CEP170 CFD CHST11 CHST2 CLDN4 CLIC1 CLIC6 CLMP CLPTM1L CLUH CPM CPT1A
CPXM1 CSF1 CSMD2 CSPG4 CSRNP1 CSTB CTSH CTSK CXCL1 CXCL2 CXCL3 CYGB CYP1A1 CYP1B1 CYP26B1 CYP3A5 CYP4F11 CYP4F12 CYP4F2 CYTH1 DBN1 DCN DDX21 DDX27 DDX39A
DENND3 DGCR8 DHX15 DHX30 DHX32 DKC1 DKK1 DLK1 DNAH17 DOT1L DPP9 DRAP1 DUSP14 DUSP4 DUSP6 DUSP7 EAF1 ECE1 EHD4 EIF3B EIF4A1 EIF4G1 EIF4G2 ELAC2 ELK3
ELOA ELOVL1 EMC3 EMP3 ENTPD7 EPG5 ERN1 ERRFI1 ETS2 EZR FAM107B FBLN2 FGF16 FGF18 FGF7 FGFR1 FHOD1 FJX1 FKBP1A FKBP1C FKBP4 FMNL3 FNDC3A FOSB FOSL1
FOXP1 FRMD4A FRMD6 FTL FURIN FXR2 GADD45B GALNT17 GATAD2A GBA1 GBE1 GDA GDF6 GDI1 GDNF GFPT2 GHR GJC1 GKAP1 GLRX GPAM GPAT4 GPD2 GPNMB GPR68
GPRC5A GREM2 GRIN3A GSPT1 GTPBP4 H1-0 H2BC13 HAND2 HAS1 HAS2 HBEGF HCFC1 HECTD1 HIPK2 HK1 HM13 HMCN1 HMGA1 HMGA2 HMOX1 HNRNPAB HNRNPU HOXA10 HOXA7 HOXC10
HS3ST3A1 HSD11B1 HSP90AB1 HSP90AB3P HSPA8 HSPH1 HTRA3 HYCC1 HYPK ID1 ID3 IER2 IER3 IFI30 IFNE IFRD1 IGFBP3 IL11 IL13RA2 IL17RC IL1A IL1RN IL33R IL6 IQSEC1
IRS2 ISG15 ISG20 ITGA2 ITGA5 ITPR3 ITPRID2 ITPRIP IVL JARID2 KCNJ15 KCNJ8 KCNMA1 KCNN4 KDM6A KIF3B KIF3C KITLG KLF6 KLF7 KLHL21 KLHL29 KRT5 KRT6A KRT6B
KRT6C KRT75 LAMC2 LARP4 LCP1 LETM1 LGALS3BP LIF LIMD2 LIMK1 LIMS1 LMCD1 LMX1A LPXN LRIG1 LRP8 LRRC15 LRRC32 LRRC59 LRRC8C LRRFIP1 LTBP1 LTBP2 LY6E LYAR
M6PR MAFF MAGI1 MAP1B MAP2K1 MAP2K3 MAP4K4 MAST4 MBNL1 MCFD2 MCL1 MDM2 MDN1 METRNL METTL13 MFSD12 MFSD2A MGA MICOS10-NBL1 MLC1 MMP1 MMP10 MMP12 MMP14 MMP2
MMP3 MMP9 MRPS6 MSN MTAP MYBBP1A MYO10 MYO1E MYO9B NAMPT NBL1 NCALD NCDN NCEH1 NCLN NDRG1 NEFM NEK7 NGF NIBAN2 NIPAL3 NOL6 NOP2 NOP56 NR1D1
NR1H2 NR4A2 NR4A3 NREP NSUN2 NTM NUCLEOLIN NUFIP2 NUP50 OAF OASL ODC1 OSTM1 P4HA2 PALLD PAQR9 PARP12 PCDH18 PCDH7 PCDH9 PCOLCE2 PCP4 PDE2A PDE3A PDGFRA
PDP1 PDPN PEAK1 PES1 PFKFB3 PGF PHACTR3 PHLDA1 PHLDA2 PHRF1 PIK3R1 PIWIL2 PLA2G4A PLAU PLAUR PLEK2 PLEKHO1 PLXDC1 PMAIP1 PNP PODXL PPIF PPM1G PPP1R14C PPP1R15A
PPP1R18 PPP1R3B PPP6R1 PPRC1 PRDX1 PRG4 PROCR PRPF3 PRRC2C PRRG4 PRSS23 PSD3 PSG1 PSG3 PSG4 PSG6 PSG7 PSG8 PSG9 PTBP1 PTGER2 PTGIR PTGS1 PTGS2 PTP4A1
PTPN12 PTPRH PURA PUS7 PXN QSOX2 RAB7A RAI14 RANGAP1 RARRES2 RASA3 RBM19 RBM46 RBP4 RGCC RGMB RGS16 RGS2 RHOB RHOF RMDN3 RND3 RPS6KA1 RRP1 RRP9
RRS1 RTN4RL2 SACK1G SAT1 SCG2 SDC1 SELENOP SEMA7A SERPINB2 SERPINE1 SERPINE2 SFRP1 SH2D5 SH3BP4 SH3PXD2B SIPA1L3 SKIL SLC16A1 SLC16A3 SLC20A1 SLC20A2 SLC22A4 SLC25A22 SLC2A14 SLC2A3
SLC35E4 SLC35G1 SLC44A5 SLC4A7 SLC6A8 SLCO2A1 SLCO4A1 SLK SMIM3 SMOX SMS SMURF1 SMURF2 SNX8 SOCS3 SOD2 SOX13 SOX4 SPHK1 SPRY2 SPRY4 SQSTM1 SRGAP1 SRXN1 SST
ST3GAL1 ST3GAL4 STMN2 STRN4 STX1A SUPT5H SUSD2 SYNJ2 TAFA5 TAGLN2 TBC1D24 TBC1D9 TBL3 TBX3 TCF7 TCP1 TENT4A TFPI2 TFRC TGFB1 TGFBI TGFBR3 THBD THBS1 TIMP3
TIPARP TIPE3 TLR4 TMEFF2 TMTC3 TNFAIP3 TNFRSF10A TNFRSF10B TNFRSF10C TNFRSF10D TNFRSF1B TNIP1 TNS3 TP53BP2 TRIB1 TRIM28 TRPC6 TRPS1 TSC22D1 TSHZ3 TSR1 TTR TUBA1C TWIST2 TXNRD1
TYMP UAP1 UGDH UHMK1 UHRF2 UPP1 URB1 USP36 UTP20 VCP VDR VEGFA VEGFC VGF VIM WDR1 WDR43 WNK2 WNT2 WNT9A XYLT1 YES1 YRDC YWHAG ZBTB21
ZEB1 ZNF281 ZNF503 ZNF710 ZNFX1 ZYX

Gene list: PMC9851512-pone.0280649.s001.xlsx-MA0h Vs AT0h MA DOWN-GeneSymbol
Study: PMC9851512
